Organism: Homo sapiens
Source: Harmonizome dataset GWASdb SNP-Phenotype Associations
Set type: phenotype
Association: gene-phenotype associations by manual GWAS curation
Measurement: genetic association by data aggregation from genome-wide association and other genetic association studies

Genes (46):
- CYP4F2 (cytochrome P450 family 4 subfamily F member 2)
- PKD1L2 (polycystin 1 like 2 (gene/pseudogene))
- SCARB1 (scavenger receptor class B member 1)
- PTPRT (protein tyrosine phosphatase receptor type T)
- ARMC8 (armadillo repeat containing 8)
- GATAD2A (GATA zinc finger domain containing 2A)
- LZTR1 (leucine zipper like post translational regulator 1)
- PBX4 (PBX homeobox 4)
- MICA (MHC class I polypeptide-related sequence A)
- MACROD2 (mono-ADP ribosylhydrolase 2)
- CNTN5 (contactin 5)
- MNAT1 (MNAT1 component of CDK activating kinase)
- BUD13 (BUD13 spliceosome associated protein)
- DSCAML1 (DS cell adhesion molecule like 1)
- PROS1 (protein S)
- TNFRSF8 (TNF receptor superfamily member 8)
- CSMD1 (CUB and Sushi multiple domains 1)
- CPS1 (carbamoyl-phosphate synthase 1)
- B3GALNT2 (beta-1,3-N-acetylgalactosaminyltransferase 2)
- ARK2C (arkadia (RNF111) C-terminal like ring finger ubiquitin ligase 2C)
- MYO3B (myosin IIIB)
- OPCML (opioid binding protein/cell adhesion molecule like)
- TRPM3 (transient receptor potential cation channel subfamily M member 3)
- HNF4G (hepatocyte nuclear factor 4 gamma)
- MAML3 (mastermind like transcriptional coactivator 3)
- GMIP (GEM interacting protein)
- CNEP1R1 (CTD nuclear envelope phosphatase 1 regulatory subunit 1)
- NKAIN3 (sodium/potassium transporting ATPase interacting 3)
- CYP4F11 (cytochrome P450 family 4 subfamily F member 11)
- LOC100507144
- P3H3 (prolyl 3-hydroxylase 3)
- BRAF (B-Raf proto-oncogene, serine/threonine kinase)
- SLC6A1 (solute carrier family 6 member 1)
- ZNF441 (zinc finger protein 441)
- ST6GALNAC5 (ST6 N-acetylgalactosaminide alpha-2,6-sialyltransferase 5)
- CTSH (cathepsin H)
- MYH11 (myosin heavy chain 11)
- TMBIM4 (transmembrane BAX inhibitor motif containing 4)
- SPARCL1 (SPARC like 1)
- GGH (gamma-glutamyl hydrolase)
- ABCC8 (ATP binding cassette subfamily C member 8)
- SLC44A3 (solute carrier family 44 member 3)
- PRMT8 (protein arginine methyltransferase 8)
- SPRED2 (sprouty related EVH1 domain containing 2)
- ALDH3B1 (aldehyde dehydrogenase 3 family member B1)
- CHIT1 (chitinase 1)

Gene list: abnormality of vitamin e metabolism
Link: http://jjwanglab.org/gwasdb/gwasdb2/gwasdb2/go_trait/HP:0100514
